# lipoxin biosynthetic process

Organism: Mus musculus
Source: Gene Ontology annotations
Aspect: biological process
Evidence codes: IDA direct assay; IEA electronic annotation; IMP mutant phenotype; ISO sequence orthology; ISS sequence or structural similarity

The chemical reactions and pathways resulting in the formation of a lipoxin. A lipoxin is a non-classic eicosanoid and signaling molecule that has four conjugated double bonds and is derived from arachidonic acid.

Genes annotated directly (4):
- Alox12 (arachidonate 12-lipoxygenase): involved in, ISO PMID:1310055; ISO PMID:8305492
- Alox15 (arachidonate 15-lipoxygenase): involved in, IMP PMID:21220563
- Alox5 (arachidonate 5-lipoxygenase): involved in, ISS; IEA; ISO; ISO PMID:3132879
- Hpgd (hydroxyprostaglandin dehydrogenase 15 (NAD)): involved in, IDA PMID:39566850

Further genes annotated to more specific terms (1):
- Alox8 (arachidonate 8-lipoxygenase)

Identifier: GO:2001301
Synonyms: lipoxin anabolism; lipoxin biosynthesis; lipoxin formation; lipoxin synthesis
Parent terms: is a fatty acid derivative biosynthetic process
Child terms with annotated genes: lipoxin A4 biosynthetic process (3); lipoxin B4 biosynthetic process (1)
